Organism: Homo sapiens
Source: MSigDB 2026.2.Hs, GO molecular function

Members (434):
SYT16, F3, CLINT1, PLEKHF1, CETP, GPR119, CHMP3, VDAC1, SNX21, PCYT1B, EPN1, ATG2A, TLN1, CPNE9, WNT5A, THY1, PLEKHA2, ANXA1, PFN1, APOE, APOC1, ANXA13, MAP1LC3A, RAPGEF6, UNC13C,
ARHGAP26, DPEP1, SPATA18, PLA2G2D, IQGAP1, SNX10, PPT1, WIPI2, SDCBP2, BAD, PHLDA1, PLA2G4D, PIKFYVE, MICALL1, APPL2, PLA2G4A, PLTP, SVIL, PITPNM1, ZFYVE16, ADAP2, GOLPH3, GAP43, OBSCN, APOA4,
OSBP, RASA4B, PIRT, RPH3A, DENND1C, HIP1R, OPHN1, MYOF, KRIT1, APOH, TIRAP, CPNE1, ARAP3, PITPNB, NME3, AMER1, SYT4, ANXA2, STOML2, FCHSD1, IQGAP2, SNCA, COMMD1, PLEKHN1, SYT8,
FUNDC2, FZD7, BPIFC, MTSS1, APOA2, HAVCR1, FCHSD2, MARK1, CPNE8, RASGRP1, TEC, SYTL3, JCHAIN, FAAH, PACSIN1, MYO10, SYT1, GSDMA, STING1, ARFIP1, RBSN, WASHC2A, C1QB, KIF16B, JPH2,
GAB2, FLII, GSDMB, OSBPL5, SESTD1, GSDMD, MYO1G, SNX18, GRK5, FGD2, PLIN3, OGT, SCIN, ARAP1, PLCB1, SCARB1, THBS1, ATG2B, SH3PXD2B, STARD10, KCNJ2, ARHGAP44, RPE65, PREX1, JAG1,
PTAFR, TRIM72, ZFYVE28, SYTL4, SNX11, ARHGAP9, PLA2G15, PLEKHA8P1, PCLO, RAB35, MYO1B, NUP35, ANXA2P2, PIGU, CPNE4, SNX12, RUBCNL, OSBPL10, MFGE8, TIMD4, ULBP2, LDLRAP1, CARMIL2, GABARAPL2, CIDEB,
SYTL2, SYT5, APOB, PLA2G1B, AKT1, GABARAPL3, BBS5, UNC13B, SNX3, PSD2, EXOC7, APOA5, DGKA, CPNE6, GSDME, NF1, PIGK, PLEKHA5, TWF1, PLA2G2F, SYT3, ESYT1, AMER2, SYT14P1, ADAP1,
GSN, WDFY1, SYT11, ALOX15, MAP1LC3B2, BIN1, C2CD5, NCF4, MAP1LC3B, SHC1, ZFYVE9, SCARB2, CLN6, EPB41, FRMPD2, PITPNM2, SYT17, ANXA6, SNX13, EEA1, OSBPL1A, GLTP, RASA2, ATP8B1, GBF1,
CPNE3, CD300LF, TULP3, SMURF1, SYT15, PCTP, SNX9, PHLDA2, PEBP1, MYCBPAP, FCGR3B, IRGM, DENND1A, NLRP3, SYT13, PLA2G4C, ANXA3, SNX22, PLEKHB2, ESYT2, TOM1, SNX19, CPNE2, GSDMC, ARAP2,
SYT12, ARL6, ANXA5, DAPP1, ZFYVE19, HCN1, PLEKHA4, BIN2, ACTN2, RUBCN, PLA2G2A, NR5A2, SPTBN2, GLE1, VAMP2, GLTPD2, APOC3, MME, IGHM, HIP1, EPDR1, EPN2, FER1L6, SPTBN1, CD300A,
DNM1, DAB2IP, OSBPL2, TPCN2, RS1, ANXA7, ESYT3, DNM2, SPTBN4, LPAR1, ZFYVE26, AGAP1, UQCC3, VIL1, C1QA, VPS36, MAPKAP1, PSAP, TTPA, OPA1, PON1, PLCD1, KCNJ3, PICALM, ARFIP2,
TWF2, STAP1, PLEK2, SNX4, CIBAR1, SEC14L2, SYT7, RASAL1, CLVS1, PLA2G5, TTPAL, ADGRB1, CAVIN2, SNX5, ZFYVE1, DENND1B, SYT9, GABARAPL1, NRGN, ABCG1, GRAMD2A, PLA2G2E, DEPTOR, PICK1, PARD3,
LANCL2, ANXA11, GPR12, HMGB1, MAP1LC3C, AMPH, SLC9A1, ARHGAP32, PLEKHA3, SGIP1, ABCA1, OTC, PRKCI, EPN3, PACSIN3, WDR45, SNX27, MAP1B, FRMPD4, UCP1, SYT10, BSCL2, TPP1, CGAS, PCYT1A,
VDAC2, ARHGAP35, VPS13B, F10, PLEKHA1, CPNE7, CEACAM5, PLA2G4E, SNX20, EXOC1, SAP30L, TREM2, AVIL, AXL, PSD, CPNE5, RUFY4, VEPH1, TPCN1, FERMT2, PNPLA3, ANXA8, SMPD3, ADGRG1, DOC2B,
RAG2, PIGT, PHLDA3, NR5A1, PLCB2, DYSF, PLA2G7, GOLPH3L, PITPNA, WDR45B, PLA2G4F, CAPG, GPAA1, APOM, SYT14, PACSIN2, ANXA10, PLIN1, OC90, SDCBP, WIPI1, RASA4, CPTP, KCNQ1, KCNJ1,
ANXA9, CYTH3, PITPNC1, WDFY3, PSD4, CLVS2, SNX24, RACGAP1, GABARAP, APOA1, ENTHD1, SYT2, PFN2, UNC13A, NUP62, NME4, VILL, ATP13A2, LPAR3, CPS1, CHMP2A, PLEKHA8, RNF34, ANXA4, MTSS2,
TULP1, PAFAH2, ACAP2, ANKFY1, APPL1, PLA2G4B, GAS6, CIDEC, PLA2G10, SNAP91, RAPGEF2, RCSD1, WASHC2C, CIDEA, C1QC, PLA2G2C, CERT1, GRAMD1B, LPAR4, FCHO2, BTK, TRPM3, TECPR1, SYTL5, SFTPD,
NOXO1, BAIAP2L2, PLCZ1, DEFB4A, ANXA8L1, BAIAP3, SERPINA5, SNX14, OSBPL8

Gene set: GOMF_PHOSPHOLIPID_BINDING
phospholipid binding
Exact source: GO:0005543
